RAB23
Homo sapiens, miEAA, miRTarBase mature

microRNAs (41):
hsa-miR-103a-3p hsa-miR-1250-3p hsa-miR-1468-3p hsa-miR-153-5p hsa-miR-155-5p hsa-miR-15a-5p hsa-miR-15b-5p hsa-miR-16-5p hsa-miR-17-5p hsa-miR-18a-5p hsa-miR-192-5p hsa-miR-195-5p hsa-miR-200b-3p hsa-miR-215-5p hsa-miR-26b-5p hsa-miR-3152-3p hsa-miR-367-3p hsa-miR-424-5p hsa-miR-4264 hsa-miR-4276 hsa-miR-4468 hsa-miR-4694-5p hsa-miR-4711-5p hsa-miR-4797-3p hsa-miR-497-5p
hsa-miR-518a-5p hsa-miR-5190 hsa-miR-527 hsa-miR-545-3p hsa-miR-548aj-5p hsa-miR-548aw hsa-miR-548f-5p hsa-miR-548g-5p hsa-miR-548p hsa-miR-548x-5p hsa-miR-597-3p hsa-miR-615-3p hsa-miR-6771-3p hsa-miR-6838-5p hsa-miR-7112-3p hsa-miR-92b-3p
